holo-[acyl-carrier-protein] biosynthetic process
Saccharomyces cerevisiae S288C, Gene Ontology annotations

The chemical reactions and pathways resulting in the formation of holo-[acyl-carrier protein].

Identifier: GO:0031108
Synonyms: holo-[acyl-carrier protein] biosynthesis; holo-[acyl-carrier-protein] anabolism; holo-[acyl-carrier-protein] biosynthesis; holo-[acyl-carrier-protein] formation; holo-[acyl-carrier-protein] synthesis
Parent terms: is a macromolecule biosynthetic process; is a protein metabolic process
Aspect: biological process
Evidence codes: IDA direct assay

Genes annotated directly (1):
- PPT2 (holo-): involved in, IDA PMID:9712852
